# DNA replication factor C complex

Organism: Canis lupus familiaris
Source: Gene Ontology annotations
Aspect: cellular component
Evidence codes: IBA biological aspect of ancestor; IEA electronic annotation

A complex that loads the DNA polymerase processivity factor proliferating cell nuclear antigen (PCNA) onto DNA, thereby permitting processive DNA synthesis catalyzed by DNA polymerase. In eukaryotes the complex consists of five polypeptides.

Genes annotated directly (1):
- RFC1 (replication factor C subunit 1): part of, IEA

Genes annotated directly: part of, IBA; IEA (4):
RFC2 RFC3 RFC4 RFC5

Identifier: GO:0005663
Synonyms: activator 1 complex; RFC complex
Parent terms: is a protein-containing complex; part of replication fork
